Organism: Gallus gallus
Source: Gene Ontology annotations
Aspect: biological process
Evidence codes: IEA electronic annotation

Genes annotated directly (2):
- ALPL (alkaline phosphatase, biomineralization associated): involved in, IEA
- KYNU (kynureninase): involved in, IEA

GO term: response to vitamin B6
Any process that results in a change in state or activity of a cell or an organism (in terms of movement, secretion, enzyme production, gene expression, etc.) as a result of a vitamin B6 stimulus. Vitamin B6 encompasses pyridoxal, pyridoxamine and pyridoxine and the active form, pyridoxal phosphate.
Identifier: GO:0034516
Parent terms: is a response to vitamin; is a response to nitrogen compound; is a response to oxygen-containing compound
